# PMC5647100-mmr-16-04-4784.nxml--KDR KDR

Organism: Homo sapiens
Source: Enrichr library Rummagene kinases
Set type: gene sets mined from supplementary tables of open-access papers
Resource: https://rummagene.com/

Genes (103):
NOTCH1, MTHFR, POLE, NBN, PC, PAG1, PRKAR1A, RAD51C, NF2, NT5C2, MYD88, NFKBIA, PHOX2B, PDCD1, PTPN6, MCL1, PTPN11, PIK3C3, MEN1, PDGFRB, PTCH1, MLLT10, NKX2-1, PTPRO, MITF,
LYN, MLH1, MPL, BORCS8-MEF2B, PIK3R1, PLCE1, LSP1, PLK1, NF1, POLD3, KMT2C, PMS1, MAP2K1, KMT2A, RAD51D, KRAS, PRF1, RAD51, PALB2, MAP2K2, MDM2, PDCD1LG2, PPP2R1A, MDM4, NPM1,
MAP2K4, PDK1, LYST, KMT2B, NRAS, MAP3K1, MYCN, PTPN2, RAC1, PMS2, KIF1B, NOTCH2, MYNN, MED12, MSH2, PRKCI, KIT, PIK3CD, PTEN, LZTR1, MET, PDGFRA, MYCL, NQO1, POLD1,
MLPH, MGMT, MECOM, NRG1, MEF2B, RAD50, RAD21, NTRK1, NSD1, PIK3R2, PHF6, POT1, MUTYH, QKI, PAK3, PIK3CA, PRDM1, MSH6, PBRM1, NCSTN, PAX5, MRE11, MTOR, PRKN, LMO1,
LEF1, MSH3, MYCLP1

Study: PMC5647100
